Organism: Homo sapiens
Source: miEAA, GO Annotations indirect mature

microRNAs (49):
hsa-miR-6739-5p, hsa-miR-3117-5p, hsa-miR-548x-5p, hsa-miR-4722-5p, hsa-miR-3120-3p, hsa-miR-18a-3p, hsa-miR-1827, hsa-miR-3200-5p, hsa-miR-3125, hsa-miR-3153, hsa-miR-425-5p, hsa-miR-1199-5p, hsa-miR-4649-3p, hsa-miR-877-5p, hsa-miR-6893-5p, hsa-miR-5580-3p, hsa-miR-4668-5p, hsa-miR-3171, hsa-miR-548aj-5p, hsa-miR-6751-3p, hsa-miR-544b, hsa-let-7f-2-3p, hsa-miR-6890-3p, hsa-let-7f-1-3p, hsa-miR-3916,
hsa-miR-1185-2-3p, hsa-miR-324-5p, hsa-miR-6866-5p, hsa-miR-1185-1-3p, hsa-miR-4303, hsa-miR-545-3p, hsa-miR-6859-5p, hsa-let-7b-3p, hsa-miR-548g-5p, hsa-miR-548f-5p, hsa-miR-6733-5p, hsa-miR-548p, hsa-miR-98-3p, hsa-miR-335-5p, hsa-miR-4789-5p, hsa-miR-4768-3p, hsa-miR-6871-5p, hsa-miR-940, hsa-miR-1-3p, hsa-let-7a-3p, hsa-miR-122-5p, hsa-miR-6808-5p, hsa-miR-10b-5p, hsa-miR-196a-5p

microRNA set: chromaffin granule membrane (GO:0042584)
